Organism: Homo sapiens
Source: Harmonizome dataset TISSUES Text-mining Tissue Protein Expression Evidence Scores
Set type: tissue
Association: protein-tissue associations from automated text-mining of biomedical literature
Measurement: association by text-mining

Genes (37):
MRPL33, TMEM38A, CUL4B, CPT1C, C1QTNF12, USP18, TBX4, CTSL, COA8, WNT2B, HDAC11, SLC16A1, F11R, PHB1, PITX2, CTSB, ADK, GSTA3, GSS, GSTA4, GSTA2, GSTA1, HAND1, FABP3, SHH,
CCL11, FGF10, CLDN1, CCL20, G6PC1, CTSC, CD79A, CD59, AQP4, IDO1, TOP1, LAP3

Set: cecal epithelium
